PMC2671642__F5
Homo sapiens, Harmonizome dataset PFOCR Pathway Figure Associations 2023

Comprehensive genomic characterization defines human glioblastoma genes and core pathways (Pathway Figure Optical Character Recognition, )

Study: PMC2671642
Link: https://pfocr.wikipathways.org/figures/PMC2671642__F5.html
Set type: pathway

Genes (16):
CCND2, CDK4, CDK6, CDKN2A, CDKN2B, CDKN2C, EGFR, ERBB2, MDM2, MDM4, MET, NF1, PDGFRA, PTEN, RB1, TP53
